Organism: Drosophila melanogaster
Source: TFLink, small- and large-scale evidence

Targets (286):
Chchd3, CG7789, CG33228-RA, Pus7, IntS10, IntS12, CG14339, mIF3, CG34126-RB, Hmgcr, Uros1, CG31643, Pldn, mTTF, ThrRS, CG7394, CG42568, c12.2, CG34308, pasi2, apt-RB, Pax, SCOT, Pof, Crtc,
spag, CG3520, Prp16, Nup44A, Ppt1, Pgant6, CG11035, CG10343, Pitslre, plx, Coq3, Slh, tko, l(1)10Bb, Rpt3R, Patj, CG11872-RA, Aprt, ND-B17, cmb, DNAlig3, CG7011, RhoBTB, Mppe, DnaJ-60,
ZC3H3, RpL37-1, APC10, bchs, px, PAPLA1, Pex1, Ddx1, CG32264-RB, EloA, CG10376, mus312, mRpL32, PEK, FIG4, Cdc16, Prx6a, CG5989, CIA30, LeuRS-m, CG11870-RC, cdc16-RA, Tmhs, caz, CG10584,
Pss, roq, timeout, mtm, myo, fsd, lili, Rad1, ey, Adck1, HtrA2, osi, CysRS, CG31063, mrva, CG6428, jar, Hmgs, oaf, Bx, CHMP2B, CG4866, CG31955, Pld3, lilli,
ntc, CG11523, CG32264-RE, SuUR, Smu1, CG12765-RA, CG14671, Ide, CG34313, Polr3E, ssh, Rpn9, Sws1, Nmnat, CG6316, XNP, CPT2, CG4645, Idi, CG13088-RA, CG42813-RA, MsR2, Mst36Fa, CG10338, CG4826,
CG10383, ND-B18, CG5116, Claspin, CG4806, flw, CG12746, CG32832, CG1227, CG9117, CG31751, CG8032, CG5292, RpS3A, NTPase, Sin-RC, Sply, Vha36-1, MESR6, Pax-RF, pds5, Dtwd2, CDase, Trs33, orb-RD,
Tpr2, mi, CG32022, Mtp, Rab23, EMRE, Pex13, CG9175, Cdc6, Galphao, Naprt, Grip84, RabGGTb, CG42307, wls, Vha44, CG4686, MED25, Appl, beta-Man, CG32264, RpL24-like, CG43367, CG6922, CG8765,
Rich, CG11362, CG3294, CG11050, Lerp, unc-45, Patsas, Tsp86D, Camp, fipi, Hs6st, apt, CG10340, Prx6005-RA, mRpS18B, orb-RA, scat, puml, Wdr81, CG4293, THG, FucTB, Sps2, dnk, CG2224,
Dbp21E2, CG42488, Vps33B, sds22, car, Mob2, CG12118, mRpL11, Tcs5, CG14135, tweek, TAF1C-like, nac, CG4572, qless, AP-2sigma, CG1440, Brf, CG8892, RabX1, Lac, Ogg1, CG32576, Snx27, Nuak,
CG9590, CG4042, orb, Pgant1, CG17562, mv, Kua, PH4alphaEFB, PolrMT, Fur1, Mst36Fa-RA, CG10147, Gbeta76C, Atxn7, AdipoR, spartin, cutlet, CG33228, CG7275, TTLL12, Brms1, Dhc64C, asf1, CG2818, CG5276,
Miga, Lerp-RA, CG45101, CG34150, ACC, CG6984, Alp12, MESK2, SelR, CG10137, lsn, gdl, CG32264-RF, Psf3, Csp, CG15536, px-RC, CG13088, CG3358, Adck5, CG6282, CG8187, CG9643, CG6511, Etfb,
Ino80, hiw, l(3)76BDm, CG11198-RA, Bulli, CG10333, CG34126, c12.1, p, Aduk, Rnmt

Transcription factor: crp (cropped)
